Organism: Homo sapiens
Source: Harmonizome dataset TISSUES Text-mining Tissue Protein Expression Evidence Scores
Set type: tissue
Association: protein-tissue associations from automated text-mining of biomedical literature
Measurement: association by text-mining

Genes (442):
HBE1, CFTR, CXCL8, MUC5B, KHDC4, TNF, IL1B, CDH1, EGFR, ICAM1, CSF2, PALM3, CLCA1, JUN, CXCL10, NFKBIA, LSM3, BRS3, SAMD14, TGFB1, CCL5, FOSL1, TP53, AKT1, PHF13,
UBA7, KRTAP1-3, TSLP, KRTAP1-1, ELANE, CYP2S1, PPP2R5B, CCND1, FN1, CYP1A1, KAT5, CCL2, HRAS, SCGB1A1, DNAJC7, HYAL2, CYP1B1, TBL1XR1, CAT, GABBR2, MPHOSPH9, CYP2F1, TLR2, STAT6, MARCKS,
DNAJC5, ARHGEF18, AREG, IL6, CLCA4, DLGAP4, IL18R1, NGLY1, TLR4, CASP3, TJP1, CLCA2, CAP1, RPS23, CCL11, PDE4A, IFRD1, CHRNA9, GSTP1, PCSK4, SIGIRR, PLA2G4A, MAPK8, HS3ST2, PRDM5,
DEFB103A, CCR3, MMP9, ISG20, CCL20, KEAP1, RARB, HSPA4, IL17RE, TOB1, TLR3, DEFB103B, RPLP2, CDK4, CLIC2, SMAD7, HBEGF, RPLP1, PTGS2, XCL1, IFNL1, ACAP1, NMBR, PSMB6, AQP5,
S100A2, IL13, RIGI, CCL13, TRIM33, CDC25C, IRF1, GADD45A, CLDN1, ALOX5, IL32, PRDX6, PARD6B, IFNLR1, SARNP, IL4, SMAD2, AHSA1, SLPI, PEBP4, HMOX1, DYRK2, DEFB4A, ING2, EEF1D,
FUCA2, ELP2, MUC12, RNASEH2A, TFF2, DSG2, ANXA5, SLC26A9, RUVBL1, TUBA1B, F2RL3, GRHL2, FOS, SAMHD1, KREMEN1, NFE2L2, CCN2, CCL24, DOCK11, SMAD4, GPX3, FHIT, CXCL1, CLDN7, NR3C1,
RAB3IL1, TNC, GAPDH, STAT3, LGALS7, KRT13, RARS1, IL12RB2, GABRE, TNFSF13, CCNB1, ING3, TNFRSF1A, EIF2AK3, GPX7, GALNT3, DRAM1, CXCL11, SH2B1, FEN1, HACL2, IVL, CRYZ, MIR26B, SRC,
ASAP1, MYOF, ELF4, ABCC1, MAPK3, IRF3, OCLN, SLC5A5, CXCL5, SUMF2, E2F4, MAPK14, SMCP, PDE7A, CHRNA4, MYL6, H2AX, ACE2, UQCRFS1, NINJ1, LYPLA1, CASP9, EPB41L4B, MIR21, BRD2,
SPRY1, TLR5, MAP2K4, CXCL2, DKK4, MYD88, CYP2C18, NOD2, VCAM1, HSP90AA1, NFKBIB, CDKN2A, HPS1, GSTA3, CAV1, GSTA4, GSTA2, MCM4, KCNN4, GSTA1, HMGB1, NR1I2, IL22, NQO1, CD93,
CXCL9, PLA2G1B, IRAK2, CXCR3, TGFB2, IL13RA2, SCRT1, MT1X, RIPK1, KNG1, PSG5, WWTR1, EIF6, PLG, GRP, P2RX7, ABCB1, LAMP1, MMP2, SLC4A2, FUCA1, ITGB4, ZNF224, PARP1, SP1,
MMP1, TNFSF12, XRCC2, MDM2, TXN, ZHX2, XRCC1, CTNND1, PTPRG, PLAU, SERPINE1, HHIP, SLC39A8, CCL7, PAK4, PIGR, SMPD3, TPX2, ECE1, NOS2, MYO5A, AXL, COX5A, BOC, SMPD1,
CXCR1, MVP, PDSS1, POR, NHERF1, PSMD4, CLDN3, BRD4, NAPSA, MUC7, DSP, IL31, DECR1, OSMR, TNFSF13B, TRPV4, RYK, GJA1, FABP5, CHI3L1, RASSF1, MAVS, DYNLRB1, CR2, HYAL1,
PRDM2, ARID1A, IL17C, IGH, GPX2, SAA2, ATF3, ADAM17, F2RL1, CCND3, ITGB1, TNFSF4, KRT1, FLOT1, PRDM16, MUC16, CHRM2, FSCN3, SCNN1A, FOXJ1, GSTM3, PRDX1, ATM, FOXM1, C1QBP,
PDE4B, COPS5, FSCN2, VEGFB, RELA, CCL1, DDR1, CEACAM5, PTGFR, ADD1, MYBL2, VIPR1, MAPKAPK2, EDN2, SFTPB, HNRNPA2B1, TFAP2A, FLCN, BTG2, IFITM1, S100A9, GRPR, TCF12, S100A12, P2RX4,
F7, KRT8, DDX19B, E2F1, KRT4, ELAVL1, PTGDR2, AP1M2, HNRNPK, ACVR1B, PCSK6, FRZB, NR3C2, DEFB1, MRE11, AP2M1, FGR, SOCS1, REL, PDCD4, NMB, MUC6, SPAM1, SMAD3, GADD45B,
ENTPD2, NRCAM, DNMT3B, IRAK1, HGS, MUC4, CCR8, COL17A1, NOTCH2, MARK2, PTPA, TJP2, ANXA4, IGFBP6, IL23A, ISG15, IL17A, CYP2A6, CLDN11, CDKN1A, KLKB1, KLK1, CTSB, MIR191, FLT1,
MCRIP2, HAS1, APAF1, SEMA3A, PPP2CA, MUC2, ADIPOR2, FSCN1, NOS1, SFRP1, CD5, PANX1, VCP, CYP1A2, LUM, PTAFR, TACR3, ERCC2, NRP1, CAV3, CEACAM6, TERT, EDNRA, TRPA1, SLC26A4,
ATP2C1, ADIPOR1, CYP2C8, SAA1, DNAH8, PRSS3, ATG7, ITPR3, DSG3, CCL17, CAMK2B, ERCC1, OSM, NME1-NME2, ACO2, GRN, CEACAM1

Gene list: bronchial epithelial cell line
